serpin family protein binding
Sus scrofa, Gene Ontology annotations

Binding to a member of the serpin protein family (serine protease inhibitors or classified inhibitor family I4). Serpins are a broadly distributed family of protease inhibitors that use a conformational change to inhibit target enzymes. They are central in controlling many important proteolytic cascades. The majority of serpins inhibit serine proteases, but serpins that inhibit caspases and papain-like cysteine proteases have also been identified. Rarely, serpins perform a non-inhibitory function; for example, several human serpins function as hormone transporters and certain serpins function as molecular chaperones or tumor suppressors.

Identifier: GO:0097655
Parent terms: is a protein binding
Aspect: molecular function
Evidence codes: IEA electronic annotation

Genes annotated directly (1):
- CTSL (cathepsin L): enables, IEA
